PCDH17 (Homo sapiens): relations recorded in MSigDB transcription factor motif sets

PCDH17 has its expression controlled by AHR; ATP12A; BACH1; BACH2; DBP; DDIT3; EGR1; EGR2; EGR3; EGR4; FOXA1; FOXD3; FOXI1; FOXJ1; FOXJ2; FOXM1; FOXO4; HNF4A; JUN; LEF1; MAZ; MEIS1; NKX2-1; ONECUT1; PAX2.
PCDH17 has its expression controlled by POU3F1; PTF1A; RFX1; SP1; SPI1; STAT5A; STAT6; TCF3.